# GUGGGUG

Organism: Mus musculus
Source: miEAA, miRBase Seed family mature

microRNAs (2):
- mmu-miR-7078-5p
- mmu-miR-698-5p
